# single-organism biosynthetic process

Organism: Homo sapiens
Source: Harmonizome dataset GO Biological Process Annotations 2015
Set type: biological process

A biosynthetic process - chemical reactions and pathways resulting in the formation of substances - involving a single organism. (Gene Ontology, GO_0044711)

Genes (1180):
SRD5A1 PAICS ST3GAL1 EXT1 NME6 TKT EIF2B2 TYMP MRPS12 GSTA2 PI4K2A DHCR7 CYP17A1 PINX1 PLD4 AJUBA GFPT2 DCTD GPAT2 ALDH9A1 KARS1 B3GALT1 UAP1 SLC44A2 CNOT12
GSTM3 DMAC2L B4GALT2 SLC25A39 TPTE2 HMGCS2 ALDOA FASN SCP2 PTDSS1 CRTC2 ARF3 TSFM GMPPA PIK3CD LPCAT1 PRPS1L1 PIP4K2B GLCE GYS1 PADI4 AGPAT4 ACADM AGXT MRPL39
PNPO CYP2R1 MRPL36 CMPK2 SLC45A2 MPPE1 FDPS SQLE HS3ST5 MDH1 SH3YL1 NCAN MTMR2 DSEL HSD17B6 DCN NME8 LHB MRPL13 GUCY1A1 PPARGC1B IP6K3 FADS6 CHST3 MTRR
CYP11B2 HS3ST3A1 AP3D1 OXSM PPP1R3C DCK FDX2 ELOVL2 UCK2 TLCD3B GSTM1 SLC27A1 OTC CHAT EXTL3 PLOD1 FSHB ME1 UGP2 PRKAG2 CITED1 SMPD1 MTIF3 PCYT1A GPI
SLC11A2 PRKACB LUM ASS1 SYNJ1 NT5E CEPT1 CYB5R1 PIGO MRPS24 CHST1 DGUOK RNPEP HSD17B2 ST8SIA5 GSTA3 DHFR2 HPGDS DPM1 ACSS1 ATP5MC1 PTEN NADSYN1 MPDU1 PSAT1
LPGAT1 P2RX7 BBOX1 HS3ST3B1 RP2 GATC SLC27A2 NHLRC1 FECH FIG4 ST3GAL5 CD81 AK1 MRPS21 PNPLA2 ACOX2 PRLR GAMT MAT1A PIK3R5 PLA2G4D MRPL54 PTGES3 DDT MRPS35
MGST1 GSTZ1 VCAN PIK3R1 AK9 TMLHE PCYT2 MRPS23 MTIF2 PCNA HSD17B1 LPCAT2 MBOAT1 PCYT1B SERINC1 MRPS30 ST6GALNAC1 AMPD2 SMPD2 SREBF1 COG2 CYB5R3 HSD17B12 GGPS1 GPC6
TFB2M MRPS17 ATP5MC3 ACER2 PYCR3 ENOPH1 LPCAT3 COX10 ENTPD8 DPH2 PPCS EDN2 ODC1 ST8SIA3 CYP11B1 ADCY6 ATP6V0A4 PGM1 MOGAT3 NOXRED1 ACSL6 CYTL1 NME1 MRPL30 GUCY2F
PHGDH QTRT1 PADI2 HSD17B11 HADHB HAAO MRPS9 SERAC1 PLA2G1B MVD ATP5F1A PADI1 COL5A1 TAMM41 UROD ATM MRPL34 GPT PGM2 POLRMT SLC26A2 QTRT2 SPTSSA XBP1 PKLR
MT-ATP8 MTAP ADSS1 CAD PDHA1 PLAAT3 CTPS1 GATB GLS PRKAB2 PTRH1 HSD11B2 PIGG ATP5ME SAMD8 POLN MGST2 SLC25A38 ADAMTS3 ADCY5 CSPG4 GGT1 MRPL4 COQ8A INPP4A
MBOAT2 AMD1 SLBP PRKAG1 NSDHL HSD17B3 LCAT MRPS7 MTERF4 AMACR PIK3R4 GYG2 PHKG2 BDH1 HPRT1 SMPD4 ACER3 PLA2G2F GCK ATP5IF1 BCAT2 DHPS HSD17B8 HTR2C SLC44A4
GPAM XYLT1 G6PD MTFMT ASPDH PTGIS RNPEPL1 MTMR6 AKR1C4 ELOVL3 NDST3 UCK1 PLD1 ALDH1A3 BRCA1 FA2H ATF3 PLPP3 PTPMT1 AKR1A1 MRPL51 ADK CHST15 CHDH HS3ST2
PRPS2 PITPNB HACD3 DPYD ACBD3 SDC3 CDIPT DUT B4GALT1 GSTA4 PER2 STOML2 ACHE NADK DEGS1 PTGS2 CERS1 PIK3R6 ASIP CALCRL PIK3R2 SRD5A3 ACOT7 PANK2 PIK3CB
PYURF ATP5F1D UPRT TWNK PIGZ FAAP20 LIPC GMPPB MRPL23 BCAT1 MRPL46 ALAS2 DCAKD DTL SDR42E1 PIK3C2A PRXL2B CD74 COQ4 ACACA ELOVL4 CSGALNACT1 NDUFAB1 SORD MRPS25
RRM2 SLC44A5 ALAD SPTSSB LIAS PCK2 GSTM2 SLC25A1 INSIG2 CYP4F12 SLC35D2 MRPL1 OCRL MRPS5 MCAT NPR1 NIPSNAP2 INPP5E ZNF830 LPIN1 SPTLC3 MLYCD HS3ST1 ALDH7A1 PISD
MPO PECR ST3GAL6 OGN INPP5D HOGA1 TEFM ACSM1 CERS6 GLS2 GPR143 FITM2 ATP6V0A2 MTHFR TFCP2L1 MIF NME3 MRPL49 ALAS1 ATP5MF ALDH8A1 OLAH PGS1 FMOD CYP8B1
HMGCLL1 PMM1 ADCY8 ELOVL6 NDUFA10 DEGS2 MTERF1 PRPSAP2 VCP UPP1 ATP5PB MTR MRPS11 FDXR AGPAT5 ACSL4 PMEL ACER1 TYW5 PTDSS2 GAPDH HACD2 P2RX1 PFKFB1 RDH10
MRPL14 AGPS ADORA2A PRKACA MRPL27 PDXK ACLY SLC35D1 REV3L SLC25A11 CHST2 MRPL24 SEPHS2 GPT2 CTH NANS SLC26A1 EIF2B4 B4GALT3 BHMT2 PNPLA3 AKT2 MRPL33 EIF5A2 TUFM
DPM3 IL1B IMPDH1 ST8SIA4 ADCY7 GPD1 ABHD5 SGMS1 GPC5 PRKD1 PSPH PLPP1 CYP39A1 G6PC2 INPP5K ACACB HTR2B PLPP2 CYP51A1 PYCR2 TSPO CHST13 SRD5A2 SOX2 B4GALT5
FPGS UGCG CYP46A1 PLA2G10 CHST12 NDST2 PRPF19 ACAT1 BCO1 SPRTN SLC25A12 SDC4 MTHFD1L SPATA22 MGST3 MRPS26 QKI ELOVL1 MRPL2 B4GALNT1 OCA2 TH SLC25A15 AGPAT1 HADHA
MED1 PIGF FUT3 ADI1 MRPL41 PGAP2 NMRK1 MRPL21 DGKE AK2 GSTO2 PFAS UBA52 FBP1 ATP5F1E PI4KB RAD50 PARK7 TBPL1 PLA2G5 PPCDC NANP CYP27A1 AGRN CYP1A1
CFTR ST8SIA6 GSTM5 NME9 REV1 PPARD PLCE1 GAD1 TAFAZZIN MVK NME4 MRPL20 CHSY3 SYNJ2 MRPL44 ALOXE3 SCARB1 TPI1 B3GALT6 RGN PGAP3 ARG1 ACSF3 TRERF1 DPH7
MRRF FDFT1 CDO1 PIGL GUK1 GGT6 OPLAH INSIG1 MRPS18A CHCHD10 PLBD1 BCAN GLUD1 PRELP PLA2G2E COQ3 COQ2 CRLS1 COX15 B4GALT4 PLSCR1 ADA SLC25A2 CSPG5 FADS3
SDC1 ADSL PTGS1 UBB PRPSAP1 MRPS33 PLA2G4A LEP B3GNT7 DPH1 HSD17B7 ALDH1A2 SLC25A33 AGMAT HS6ST2 FUT8 B3GNT2 ATP5F1B AK5 ADSS2 THNSL2 PDSS1 TMEM14C MRPL18 TYR
AGMO TCIRG1 PLA2G2D UXS1 RRM2B PGM5 NDST1 OMD SERPINH1 MRPL19 CHST11 PRPS1 PGK1 PADI6 PAPSS2 NMRK2 MRPL11 DOLK FXN GUCA2B CDS2 PTCD3 PIGY PCLAF PPAT
NAGS CNDP2 SLC5A7 CPS1 MTRF1L ENO3 HEXB AKT1 ELOVL5 PMVK CHPF2 PIGV CH25H MRPL38 GNPAT HAS1 PTGES MAT2A ENO1 PMM2 SERINC5 ASL SGPP2 COQ9 APRT
GPC2 DPH6 GFM2 ADM MRPS15 TK1 PAH PANK1 PGM3 SELENOI DNAJC24 GATM HMGCS1 XYLT2 STAR INPPL1 MPI GGT5 UPP2 NPC1L1 B3GNT1 IDI1 TERF1 CHST5 LALBA
CYP27B1 GMDS AKR1D1 PHOSPHO1 B4GALT6 PLA2G2A LBR BDH2 GSS GGCT PI4K2B RDH8 COL1A1 PBX1 AURKAIP1 ANGPT1 MECR GUCY1B1 CYB5R2 ST8SIA1 CHPT1 AQP1 PIK3C2B HMBS BPNT2
LTA4H MRPS18C FGF2 APIP DTYMK GUCY2D PIKFYVE HS6ST1 PLD3 PGAM1 PNP PDHB ST3GAL2 AK8 MRPS6 PI4KA MTHFD2L MRPL12 FBP2 ATP5MGL PIP5K1B WNT4 ALDH4A1 GPAT3 ATP6V0A1
TERF2IP SDC2 ADCY10 ALOX12B B4GALT7 MRPL48 TK2 MTM1 COASY SLC44A1 CHST7 ADCY2 AOPEP PLP1 GPC3 AKR1C3 B3GALNT1 SLC25A10 DSE KDM3A PYCR1 QPRT TERT COQ7 RFK
NPPC PRKAA2 PLA2G3 DPM2 TYMS PIP5K1C COQ6 GUCY2C ST3GAL4 ADCY3 MRPL15 ACSL5 PGD GPC4 STARD3 CYP19A1 CHCHD1 DPH3 ALDOB NPPB CYP11A1 MYO5A PNPLA8 HYAL1 KERA
HAS3 GPD1L PRIMPOL B3GNT4 GSTP1 ATP5MG SLC25A13 GLUD2 PRKAG3 CARNS1 CHST14 G6PC3 CBR4 MRPS34 RRM1 HACD4 CSGALNACT2 NMNAT2 SPHK2 GNPNAT1 UCKL1 NAMPT NME5 OAT FLAD1
GOT1 EBP ATP5PD TGFB1 TRPC1 UGDH RBP4 EIF5A MRPS16 BHMT ST8SIA2 LPCAT4 PIGC PLD2 MT-ATP6 MRPL28 PIP5K1A ACSL1 AGK GBA1 GOT2 FCER1A MAPDA CACNA1H BAAT
B3GALT2 IARS2 MRPL37 PPM1L GAL3ST1 APOA1 SURF1 CHKA ETNK2 PLD6 SGPL1 MRPL3 PLA2G4C AGPAT3 AMPD1 CERT1 GSTT1 PIGB ACSL3 ISYNA1 GARS1 MTMR7 IMPA1 GSTM4 FAR1
SLC27A5 CRH AMPD3 MRPL32 HMGCL SPHK1 LSS MRPL35 CHST8 NADK2 CYP3A4 ERG28 TRAM2 CPOX DHFR INPP4B IDI2 MC1R UPB1 EXTL1 ATP5MC2 CWH43 ATP5PO SHMT1 VAC14
DHCR24 THNSL1 GPC1 NAPRT POT1 MRE11 PIK3CG COQ5 CDS1 MBOAT7 APOA5 AK3 POLE2 CERS3 LPIN2 MRPS28 NR1D1 SYCP1 PLA2G4E NOA1 SLC44A3 NFE2L1 MTMR14 ETNK1 NR0B1
TALDO1 MSMO1 BGN EXT2 MTMR1 PTGES2 UST GMPS HSD3B2 RFC1 CYP4F2 TM7SF2 MRPS22 IMPDH2 IPMK TEX12 ALOX15 B3GNT3 PTAFR MRPL17 DHDDS UMPS FADS2 DHODH NEXMIF
MGAT2 NPR2 G6PC1 ZPR1 CLN8 GPD2 NMNAT1 DECR2 KDSR FAR2 CHST10 B3GNT5 DHRS9 NMNAT3 CSNK1G2 B3GAT3 MRPL9 SGMS2 LIPT2 ACOT8 ANG DGAT1 PANK3 ATF4 PRKAB1
GGT7 EDN1 CYP7A1 APOA2 MRPL53 MRPL47 STARD5 MMAB DGAT2 PLCG2 PCK1 MRPL42 PIK3R3 AFMID ACAA2 ADCY9 CTNS ADCY4 MRPL40 CHST6 SLC35B2 PIP4K2A INPP5J MRPL16 DPAGT1
GBGT1 ALOX15B CRY1 GFM1 SLC1A3 TYRP1 ALDH18A1 PGAM2 SPTLC2 FADS1 SHMT2 CMPK1 HSD17B4 GYG1 KGD4 EIF2B1 ATP5F1C CHKB HINT2 CHPF HS2ST1 SDS ALDOC PXYLP1 PLA2G12A
ST6GALNAC5 CYP1A2 SLC35B3 CEBPA ABCB11 GK SYK ATP5PF ARG2 ARF1 UGT8 PPARGC1A LPL GFPT1 KMO AK7 CYP7B1 DOHH SRR ALOX12 GUCY1A2 GGTLC2 KYNU NPPA GPCPD1
DAP3 ENO2 SCD5 IBA57 KYAT1 ADA2 ACSS2 ASNSD1 PDGFRB MMACHC CDA IMPA2 PEMT VAPB AGXT2 FAXDC2 PRG3 GART PLA2G6 PLB1 ALOX5 AKR1B1 MTHFD1 CTPS2 AGPAT2
DPH5 CRPPA SGPP1 MRI1 PLTP PRTFDC1 MRPL43 PAPSS1 AHCY FDX1 GGTLC1 CERS4 MRPL10 TECR PEX2 A4GALT PPOX MRPS14 ABCC5 DOLPP1 GPAT4 B3GNT8 PC AGL GBE1
MTMR3 UROS QRSL1 VAPA VPS9D1 PGM2L1 MRPL55 FITM1 MRPL50 MRPS31 GCH1 UBIAD1 IGF1 GSTO1 GCLM GCLC MGLL DKC1 GFUS PHKG1 PIGA CHSY1 LGSN PIK3C3 HSD11B1
HTT ACSM3 CERS2 DCT ST3GAL3 CGAS PTGDS MAT2B HAS2 PEX7 EEF2 PRKAA1 HACD1 ALG1 SC5D GALNT5 HMGCR MRPS27 PRKACG MMAA ST6GALNAC6 RARS2 PIGU SCD MOGAT2
PIGH SPTLC1 RAMP2 MRPL52 ADCY1 HSD3B7 MTMR4 MRPS10 MRPL58 MRPL22 A3GALT2 HSD3B1 CERS5 UCN2 PADI3 MTHFD2 GYS2 HSPG2 ATIC RPS27A PDSS2 ALOX5AP CYP21A2 GLUL GAPDHS
EXTL2 PANK4 NDST4 GSTA1 TAAR1 CHST9 LARGE1 SACM1L PLA2G4F TFAM PIK3CA LPIN3 CNBP LCLAT1 MRPS18B LTC4S IDO1 MOGAT1 NME7 RPA4 UBC PIK3C2G ELOVL7 TERF2 LDHC
ASNS GADD45GIP1 FABP5 SERINC4 MDH2

Link: http://amigo.geneontology.org/amigo/term/GO:0044711
